Organism: Mus musculus
Source: miEAA, miRWalk GO mature

microRNAs (2):
mmu-let-7b-5p, mmu-miR-34b-5p

microRNA set: GO0031313 extrinsic to endosome membrane
